# intestinal atresia

Organism: Homo sapiens
Source: Harmonizome dataset DISEASES Text-mining Gene-Disease Association Evidence Scores
Set type: disease
Association: gene-disease associations from automated text-mining of biomedical literature
Measurement: association by text-mining

Genes (46):
RFX6, FGF10, CPLX3, ARID3B, FAM3C, FGFR2, SEMA7A, SIN3A, STRA6, ADD3, TEF, RBFOX1, FOXF1, MMP19, MMP26, TREH, FGB, SCNN1A, FOXC1, ADD1, PITX2, GNB3, SHH, ACHE, LCT,
FGF1, SYP, HSPG2, DECR1, TTR, APC, PAX6, TAC1, MTHFR, ADRB2, CALB2, BMP2, AGTR1, ADM, NTS, PLAGL1, ITGB3, MYCN, GDNF, MMP7, CHAT
